# PHOX2A (paired like homeobox 2A)

Organism: Homo sapiens
Source: ChEA3 tissue library, lung
Content: genes co-expressed with the factor in samples of this tissue

Co-expressed genes (300):
VDAC1P4, ADRA1A, HNRNPA1P67, YBX1P3, PTP4A2, RP11-613F7.1, TCEAL6, AC016549.1, TNPO3, RBMX2P3, RP11-310N16.1, LYPD5, RP11-96C23.11, RFXAP, ACTL11P, FKBP14, CDK5RAP1, LCA5L, RP11-481K16.2, LRRC49, SPRYD7, RPL23AP2, CASP16P, TCHP, JRK,
C8orf48, FAM209B, AGAP12P, SYTL4, DNAJB7, ZNF223, CSNK1E, KLHL27, COX20, POU6F1, A4GALT, RP11-64B16.2, VDAC1P8, MTATP6P27, FTLP6, DNLZ, RP11-84O12.2, TMEM78, RP4-654H19.2, RP3-455J7.3, DNAJC1, RPL37P2, RPS7P14, SGTB, TUBBP1,
RPL23AP57, KLHL20, HNRNPA3P12, CAMKMT, RP3-406A7.3, ARPC3P1, FAAP24, RP3-340B19.2, ELP2, NACAD, KAT6A, RP11-112N23.1, FAAP20, ZSCAN25, RNASEH1, MAGI2, USP9YP4, HNRNPA3P4, ZNF602P, RP11-65E22.2, CTB-47B11.1, OLFM2, HMGB1P20, RP11-90H3.2, CARNS1,
YBX1P2, TTF2, HMGB1P5, TMEM53, NUCKS1P1, RP11-208P4.1, RP11-700P18.2, CLCN2, OLA1P3, FAM161B, AC110615.1, HMGB1P11, PRRG1, MSI1, RPS13P2, CKS1BP3, RPS19P3, IL12RB1, ZGRF1, RP11-172F4.2, ACTBP6, KLHL34, CBX3P9, CTD-2319I12.10, RAB13,
RP11-77H9.1, RPL23P2, KLK2, ZRANB3, SHROOM2, RPS27A, CDON, SLC35F5, OGG1, RP11-124L9.2, RP11-552F3.12, RPL5P22, EIF1, RP11-290O12.1, BSND, AC019109.1, PFN1P1, SMIM12, CHTOP, GPATCH4, RPL7P13, TVP23C, AC104306.1, RP11-80H18.3, AIRIM,
TRMT10A, GATAD1, SCRG1, EMC3-AS1, RP11-848P1.9, RP11-624J6.2, RP11-364B6.2, ZNF428, LHFPL5, RPL5P5, DUXAP7, HOXA3, FAM74A4, RTN4, CIAO3, HSP90AB2P, SEPTIN7P7, RIT1, RPS11P6, CRIP2, UBAP2, ZNF44, NFYC, AC105339.1, WBP11P1,
MRI1, PRR13P5, DTWD2, RP11-425L10.1, PRDM15, PIF1, GSTM5, DIS3L, ZNF589, VDAC3, SLC24A5, SNRPG, SERBP1P5, ZNF404, IFT22, CALM2P2, MTND4P24, ATP5IF1, BAIAP3, RP11-176H8.1, COX7B, MORN3, RP11-603J24.9, APC2, ATP1B4,
PPP1R37, FOXP3, RPS23P8, WDR13, AC005154.7, SPTB, RP11-567M21.3, ZNF649, DNAJB5P1, SMARCAL1, TMEM145, ATRIP, SETDB2, TVP23B, BDH1, ATP1B3, RP4-800G7.2, SRP72P2, PRKAR2A, RAD9A, MYOZ3, UBOX5, TBC1D3I, G2E3, AC133965.1,
FAM86JP, C8orf58, FBXO40, B4GALT2, RPL5P29, SEC61A2, DUSP28, PEX11B, NKIRAS1, RP11-330M2.4, E2F2, GREB1, RP5-961K14.2, GPR37L1, MOCS1, IGLVI-42, FCF1P9, IGLV3-31, RP11-373F14.1, RP11-160K17.1, RP4-655C5.7, RP11-483E23.10, RP11-373F14.2, PNPLA4P1, RP11-586K12.7,
TSPY16P, RP11-564H18.1, RP11-441G8.1, IGLVVII-41-1, TSPY21P, USP9YP24, IGHD2OR15-2A, IGHD2OR15-2B, RP11-483E23.12, RP11-536P16.11, RP5-1014O16.9, USP9YP17, CH17-184J24.5, AC005042.1, AC006499.9, AC008622.1, AC008641.1, AC011380.1, AC012363.1, AC015818.6, AC016734.1, AC018902.1, AC022210.1, AC026449.1, AC055866.1,
AC063956.1, AC063956.2, AC069499.1, AC073130.2, AC104581.1, AC105009.1, AL049872.1, AL135842.1, AL138751.1, AL158839.1, AL356135.1, AP001888.1, CH17-184J24.2, CH17-184J24.3, CH17-184J24.4, CH17-220P3.1, CH17-220P3.2, CH17-220P3.3, CR759815.1, CR847794.1, GU182354.3, GU182354.5, GU182358.3, IGHD1-1, IGHD1-14,
IGHD1-20, IGHD1-26, IGHD1-7, IGHD1OR15-1A, IGHD1OR15-1B, IGHD2-21, IGHD4-11, IGHD4-17, IGHD4-23, IGHD4-4, IGHD4OR15-4A, IGHD4OR15-4B, IGHD5-12, IGHD5-18, IGHD5-24, IGHD5-5, IGHD5OR15-5A, IGHD5OR15-5B, IGHD6-13, IGHD6-19, IGHD6-25, IGHD6-6, IGHD7-27, IGHVIII-22-2, NMTRS-TGA3-1
